PPP1R12B (Homo sapiens): relations recorded in MSigDB transcription factor motif sets

PPP1R12B has its expression controlled by CEBPG; MAZ; NRF1; TFDP1; YY1.